positive regulation of neutrophil differentiation
Rattus norvegicus, Gene Ontology annotations

Any process that activates or increases the frequency, rate or extent of neutrophil differentiation.

Identifier: GO:0045660
Synonyms: up regulation of neutrophil differentiation; up-regulation of neutrophil differentiation; upregulation of neutrophil differentiation
Parent terms: is a positive regulation of granulocyte differentiation; is a regulation of neutrophil differentiation
Regulates: positively regulates neutrophil differentiation
Aspect: biological process
Evidence codes: IBA biological aspect of ancestor; ISO sequence orthology

Genes annotated directly (2):
- Evi2b (ecotropic viral integration site 2B): involved in, IBA
- Ikzf1 (IKAROS family zinc finger 1): acts upstream of or within, ISO
